RAG2 (Homo sapiens): relations recorded in MSigDB transcription factor motif sets

RAG2 has its expression controlled by HAND1; MEF2A; NKX2-1; TAL1; TCF3; TCF4; ZBTB18.